Organism: Mus musculus
Source: MSigDB 2026.2.Mm, GO biological process

Members (28):
Gtpbp6 Mcat Ndufab1 Tfb1m Mtg1 Eral1 Dhx30 Nsun4 Mrm3 Rbfa Gtpbp10 Malsu1 Mterf4 Nsun2 Mterf3 Mettl17 Rcc1l Tufm Mpv17l2 Mrm2 Ddx28 Ngrn Fastkd2 Noa1 Mtg2
Mrps2 Mettl15 Gtpbp8

Set: GOBP_MITOCHONDRIAL_RIBOSOME_ASSEMBLY
mitochondrial ribosome assembly
Exact source: GO:0061668
